long bone adamantinoma
Homo sapiens, Harmonizome dataset DISEASES Text-mining Gene-Disease Association Evidence Scores

An adamantinoma that is located_in the long bones and results_in focal epithelial differentiation. (Human Disease Ontology, DOID_2775)

Set type: disease
Association: gene-disease associations from automated text-mining of biomedical literature
Measurement: association by text-mining

Genes (14):
- SSX1 (SSX family member 1)
- SP7 (Sp7 transcription factor)
- LYVE1 (lymphatic vessel endothelial hyaluronan receptor 1)
- SPARC (secreted protein acidic and cysteine rich)
- F8 (coagulation factor VIII)
- TNC (tenascin C)
- PDPN (podoplanin)
- FGFR1 (fibroblast growth factor receptor 1)
- FGF1 (fibroblast growth factor 1)
- CD34 (CD34 molecule)
- SPP1 (secreted phosphoprotein 1)
- BGLAP (bone gamma-carboxyglutamate protein)
- SMUG1 (single-strand-selective monofunctional uracil-DNA glycosylase 1)
- PTH (parathyroid hormone)
